VRK1 (VRK serine/threonine kinase 1)
Homo sapiens, KEA3, STRING library

Content: functional partners from STRING

Associated proteins (1265):
A1BG-AS1, AAK1, ABCB1, ABCB11, ABCB4, ABCB5, ABCE1, ABL1, ACADM, ACO1, ACTL6A, ACYP1, ADCK1, ADGRG6, AGL, AHCTF1, AK7, AKAP1, ALS2, ALX1, ALYREF, AMPD2, ANKLE2, ANKRD40, ANLN,
AP1B1, AP2B1, AP3B1, AP3B2, AP4B1, API5, ARHGAP11A, ARID2, ARL6IP4, ARNT, ARNT2, ASF1A, ASF1B, ASIC5, ASPM, ASZ1, ATAD2, ATAD5, ATF2, ATM, ATP2A3, ATP6V0A1, ATP6V0A4, ATP8A2, ATR,
AURKA, AURKB, AURKC, AXIN1, AXIN2, AZIN1, BACE1, BACH2, BANF1, BANF2, BARD1, BAZ1B, BBS10, BCCIP, BCL11A, BCL11B, BCR, BDKRB1, BHLHE40, BHLHE41, BIRC5, BLM, BLVRA, BMAL1, BMAL2,
BMS1, BORA, BPNT2, BRAF, BRCA1, BRD4, BRIX1, BTAF1, BTRC, BUB1, BUB1B, BUB3, BYSL, C1QBP, C3, C6orf89, CABLES1, CAMK2D, CAMKK1, CAMKK2, CARS1, CASK, CCDC124, CCDC77, CCNA1,
CCNA2, CCNB1, CCNB2, CCNB3, CCNC, CCND1, CCNE2, CCNH, CCNT1, CCNT2, CCS, CCT2, CCT6A, CDC20, CDC25A, CDC25C, CDC45, CDC5L, CDC6, CDC7, CDCA2, CDCA3, CDCA5, CDCA7, CDCA8,
CDK1, CDK11A, CDK11B, CDK13, CDK14, CDK15, CDK16, CDK17, CDK18, CDK2, CDK20, CDK3, CDK4, CDK5RAP2, CDK6, CDK9, CDKL3, CDKL5, CDKN2AIP, CDKN3, CDO1, CDON, CDT1, CENPA, CENPE,
CENPF, CENPH, CENPK, CENPM, CENPN, CENPQ, CENPS, CENPU, CENPW, CEP55, CHAF1A, CHAF1B, CHCHD10, CHD6, CHEK1, CHEK2, CHKA, CHMP1A, CHMP1B, CHRNE, CHST14, CIMAP2, CIP2A, CISD1, CISD2,
CKAP2, CKAP2L, CKAP5, CKS1B, CKS2, CLASP1, CLCN4, CLEC12B, CLEC4D, CLEC4E, CLEC5A, CLOCK, CLP1, CLSPN, CNBD2, CNNM2, CNTN3, COBL, COIL, COL6A1, COPB1, COPS8, COQ8A, CPSF2, CPSF3,
CPSF6, CREB1, CRY1, CRY2, CSDE1, CSE1L, CSK, CSNK1A1, CSNK1A1L, CSNK1G3, CSNK2A1, CSNK2A2, CSNK2A3, CSNK2B, CSTF2, CSTF3, CWC15, CWC27, CYBC1, CYLC2, CYP1A1, CYP51A1, DAB2IP, DAPK1, DAPK3,
DAPP1, DBF4, DBF4B, DCAF5, DCAF7, DCK, DCLK1, DCP2, DDIAS, DDIT4L, DDR2, DDX1, DDX10, DDX17, DDX18, DDX20, DDX21, DDX24, DDX27, DDX31, DDX39A, DDX39B, DDX3X, DDX4, DDX42,
DDX46, DDX49, DDX5, DDX50, DDX51, DDX52, DDX54, DDX55, DDX59, DDX6, DEK, DENND6A, DEPDC1, DEPDC1B, DGKB, DHFR, DHX15, DHX38, DIS3, DLGAP5, DMTF1, DNA2, DNAH14, DNAJC21, DNAJC9,
DONSON, DPH3, DRAM1, DRC10, DSCC1, DSN1, DTL, DUSP3, DUSP4, DUSP6, DUSP7, DUSP9, DUT, DVL1, DVL2, DVL3, DYNC1H1, E2F1, E2F2, E2F3, E2F4, E2F5, E2F7, E2F8, EBNA1BP2,
ECT2, EDC3, EEF1B2, EEF1E1, EFCAB6, EGFR, EHD1, EIF2AK1, EIF2AK4, EIF2S1, EIF2S2, EIF3E, EIF3H, EIF4A1, EIF4A3, EIF6, ELMOD1, ELP1, ELP2, ELP3, EMC7, EMD, ENOPH1, EPRS1, ERCC6L,
ESCO2, ESPL1, ESR1, EVI5, EWSR1, EXO1, EXO5, EXOSC1, EXOSC10, EXOSC2, EXOSC3, EXOSC4, EXOSC5, EXOSC6, EXOSC7, EXOSC8, EXOSC9, EZH2, F10, FA2H, FAM50A, FANCD2, FANCI, FASTKD4, FAT1,
FAT3, FBL, FBXO42, FBXO5, FBXW11, FEN1, FER, FES, FGD4, FIRRM, FKBP3, FOS, FPGT, FSD2, G2E3, G3BP1, G3BP2, GABPA, GABRE, GAK, GALK2, GAPDH, GARS1, GCNA, GEMIN2,
GHRHR, GIN1, GINS1, GINS2, GINS3, GKN1, GKN2, GLI3, GLRA1, GLRA3, GMNN, GMPS, GNB1, GNB2, GNB3, GNB4, GNB5, GNL3, GOLGB1, GOLPH3, GORASP2, GPR149, GRIA3, GRID2IP, GSK3A,
GSK3B, GTF2E2, GTSE1, H2AC1, H2AC11, H2AC12, H2AC13, H2AC15, H2AC16, H2AC17, H2AC18, H2AC20, H2AC21, H2AC6, H2AX, H2AZ1, H2AZ2, H2BC21, H3-3A, H3-3B, H3-4, H3-5, H3-7, H3C1, H3C10,
H3C11, H3C12, H3C13, H3C14, H3C15, H3C2, H3C3, H3C4, H3C6, H3C7, H3C8, H4C1, H4C11, H4C12, H4C13, H4C14, H4C15, H4C16, H4C2, H4C3, H4C4, H4C5, H4C6, H4C7, H4C8,
H4C9, HASPIN, HAT1, HAUS1, HAUS6, HAUS8, HDAC1, HDAC2, HDGF, HELLS, HELT, HES1, HES2, HES3, HES4, HES6, HES7, HEXIM1, HEY1, HEY2, HEYL, HFE, HIKESHI, HIPK4, HJURP,
HMGB1, HMGB2, HMGB3, HMGXB4, HMMR, HNRNPA1, HNRNPA2B1, HNRNPC, HOMER2, HPF1, HPRT1, HSD3B2, HSF5, HSP90AA1, HSPA14, HSPA4, HTATSF1, HUS1, IFIT1, IFIT1B, IFIT5, IGHMBP2, ILKAP, INCENP, INPP1,
INTS13, INTS8, IPMK, IPO7, IQCB1, IRF2, ITGB3BP, JUN, KCTD19, KDM3A, KDM3B, KIF11, KIF14, KIF15, KIF18A, KIF18B, KIF20A, KIF20B, KIF22, KIF23, KIF2A, KIF2C, KIF4A, KIF6, KIF9,
KIFC1, KIFC3, KLHDC1, KLHDC10, KLHDC2, KLHDC9, KNSTRN, KNTC1, KPNA2, KPNA7, KRT10, KRT19, KRT78, KRT79, KSR1, KTI12, KYNU, LAMTOR3, LATS1, LATS2, LBR, LEKR1, LEMD2, LEMD3, LIG1,
LIN9, LMNA, LMNB1, LMNB2, LMTK3, LNPEP, LPIN1, LPIN2, LPIN3, LRR1, LRRC59, LRRIQ3, LRRK2, LSM5, LSM8, LTV1, LUC7L, MACROH2A1, MAD1L1, MAD2L1, MAGI3, MAK, MAML2, MAN2C1, MAP2K1,
MAP2K5, MAP2K7, MAP3K1, MAP3K10, MAP3K13, MAP3K14, MAP3K19, MAP3K2, MAP3K21, MAP3K7, MAP3K7CL, MAP3K9, MAP4K2, MAP4K3, MAPK1, MAPK14, MAPK3, MAPK8, MAPK8IP1, MAPRE1, MAPRE3, MARCO, MARK1, MARK2, MARK3,
MARK4, MAST1, MASTL, MBLAC2, MCM10, MCM2, MCM3, MCM4, MCM5, MCM6, MCM7, MCM8, MDM2, MEI1, MELK, MGME1, MICALL2, MID1, MID2, MIS18A, MKI67, MNAT1, MND1, MON1A, MON1B,
MORC2, MPHOSPH10, MRE11, MRPL15, MRPL3, MS4A12, MSH2, MSH6, MSRB3, MT3, MTF1, MTF2, MTFR2, MTHFD1, MTHFD1L, MTREX, MYBL2, MYC, MYCN, MYL12A, MYL12B, MYL3, MYL4, MYL6, MYL9,
MYLK4, MYO1B, MYO5A, MYO5B, MYO5C, MYORG, NACA, NACA2, NAE1, NASP, NAXE, NBN, NCAPD3, NCAPG, NCAPG2, NCAPH, NCF2, NCKAP1, NCOA1, NCOA2, NCOA3, NDC1, NDC80, NDUFA6, NDUFAF6,
NEIL3, NEK2, NEK3, NEK4, NEK9, NF1, NFYA, NFYB, NIPSNAP1, NIPSNAP2, NKTR, NLE1, NLK, NMD3, NMI, NMRK2, NOB1, NOL11, NOL12, NOP2, NOP56, NOP58, NPAS2, NPM1, NRBP2,
NRM, NSL1, NSMCE1, NSMCE2, NSUN6, NUDT1, NUDT17, NUF2, NUP107, NUP133, NUP153, NUP155, NUP160, NUP205, NUP210, NUP35, NUP37, NUP43, NUP50, NUP54, NUP62, NUP85, NUP88, NUP93, NUP98,
NUSAP1, OGT, OIP5, ONECUT2, ONECUT3, ORC1, ORC3, ORC6, OTP, PABPC1L, PAICS, PARP1, PARP2, PARPBP, PASK, PATL1, PATL2, PAX1, PAX2, PAX5, PAX9, PBK, PCLAF, PCLO, PCNA,
PCSK4, PCYT1A, PCYT1B, PCYT2, PDCD11, PDE4A, PDE4B, PDE4D, PDIK1L, PDS5A, PDS5B, PDSS1, PDX1, PEBP4, PER1, PER2, PER3, PEX13, PHLPP1, PI4KA, PI4KB, PIKFYVE, PIM1, PIP4K2A, PIP4K2B,
PIP4K2C, PIP5K1A, PIP5K1B, PIP5K1C, PIP5KL1, PKMYT1, PKN1, PKN2, PKN3, PLCXD3, PLEC, PLEKHG6, PLK1, PLK2, PLK3, PLK4, PLRG1, PMM2, PNN, PNO1, PNPLA5, POGZ, POLA1, POLA2, POLD1,
POLDIP3, POLE2, POLE3, POLQ, POLR1A, POLR2A, POLR3A, POLR3E, PP2D1, PPEF1, PPEF2, PPIA, PPIAL4A, PPIAL4D, PPIAL4F, PPIAL4G, PPID, PPIE, PPIF, PPIG, PPIH, PPIL1, PPIL2, PPIL4, PPIL6,
PPM1A, PPM1B, PPM1D, PPM1E, PPM1F, PPM1G, PPM1K, PPM1L, PPP1CA, PPP1CB, PPP1CC, PPP1R1A, PPP2CA, PPP2CB, PPP2R2A, PPP2R2B, PPP2R2D, PPP2R5A, PPP2R5B, PPP2R5C, PPP2R5D, PPP2R5E, PPP3CA, PPP3CB, PPP3CC,
PPP4C, PPP5C, PPP5D1P, PPP6C, PPP6R1, PPP6R2, PPP6R3, PRC1, PREB, PRIM1, PRIM2, PRKACA, PRKACB, PRKACG, PRKAR1A, PRKAR1B, PRKAR2A, PRKAR2B, PRKCB, PRKCD, PRKCE, PRKCH, PRKCQ, PRKDC, PRKG1,
PRKG2, PRKX, PRMT3, PRPSAP1, PSIP1, PSMA3, PSMD14, PSMG1, PSTK, PTEN, PTPA, PTPN3, PTPN6, PTPN9, PTPRK, PTTG1, PTTG2, PUM3, PXDNL, PYM1, RAB12, RAB9A, RABEPK, RACGAP1, RAD18,
RAD21, RAD21L1, RAD51, RAD51AP1, RAD51C, RAD54B, RAD54L, RADX, RAN, RANBP1, RANBP17, RANBP2, RANGAP1, RARS2, RASA1, RASAL2, RASAL3, RB1, RBBP7, RBL1, RBM12, RBM14-RBM4, RBM25, RBM38, RBM4,
RBM4B, RBM7, RBM8A, RCC1, RCC2, RECQL, RFC2, RFC3, RFC4, RFC5, RFX4, RFX6, RGP1, RGS1, RGS10, RGS11, RGS12, RGS13, RGS14, RGS16, RGS17, RGS18, RGS19, RGS2, RGS20,
RGS21, RGS3, RGS4, RGS5, RGS6, RGS7, RGS8, RGS9, RHOT1, RIOK1, RIOK2, RIPK2, RIPK4, RLF, RMI1, RMI2, RNASEH2A, RNASEH2B, RNASEL, RNF182, RNF220, RNF8, RPA1, RPA2, RPA3,
RPAP3, RPF2, RPS15A, RPS20, RPS3, RPS6KA3, RPS6KA5, RPS8, RRM1, RRM2, RRP12, RRP15, RTN1, RTN3, RTTN, RWDD2A, SAE1, SAMD11, SAR1A, SAR1B, SCAF4, SCAF8, SCAMP1, SCFD1, SCUBE3,
SDS, SDSL, SEC23A, SEC23B, SEC24A, SEC24B, SEC24C, SEC24D, SEC31A, SEC31B, SEPSECS, SERPINA10, SERPINB5, SESTD1, SET, SETDB1, SETSIP, SETX, SF3A3, SF3B1, SF3B5, SF3B6, SGK2, SGK3, SGO1,
SGO2, SH3BP5, SHCBP1, SIGIRR, SKA1, SKA3, SKIC2, SKIC3, SKP2, SLBP, SLC25A46, SLC2A10, SLC2A12, SLC2A13, SLC2A4RG, SLC2A6, SLC2A8, SLC38A7, SLC40A1, SLC5A1, SLF1, SLIRP, SMAD2, SMARCA1, SMARCA5,
SMC1A, SMC1B, SMC2, SMC3, SMC4, SMC5, SMC6, SMIM12, SMN1, SMN2, SMPD4, SNRNP27, SNRPA1, SNRPD1, SNRPD2, SNRPF, SNRPG, SNW1, SNX13, SNX25, SNX9, SOD1, SOD3, SOX2, SPAG5,
SPATA20, SPC25, SPDL1, SPDYA, SPIN1, SPINT4, SRP9, SRPK1, SRPK2, SRSF3, SSB, SSH2, SSR4, SSRP1, STAB2, STAG2, STIL, STK16, STK17A, STK17B, STK24, STK26, STK33, STK36, SUN1,
SUN2, SUN3, SUPT16H, SUPT5H, SUV39H1, SUV39H2, SYNGAP1, SYNRG, TAB1, TAC3, TACC3, TACR3, TADA3, TAF5, TANK, TBCE, TBCK, TBP, TBPL1, TBPL2, TDP1, TDRD12, TEN1-CDK3, TESK2, TET1,
TEX30, TFAM, TFB2M, TGFBRAP1, THOC1, TIGD7, TIMELESS, TIPIN, TK1, TLK1, TLK2, TLX3, TMEM126A, TMEM150C, TMEM209, TMEM38A, TMEM70, TMF1, TMPO, TMTC3, TMUB1, TNNI3K, TNPO3, TOE1, TOMM22,
TOP2A, TOPBP1, TP53, TP53BP1, TPP2, TPR, TPX2, TRIB3, TRIM24, TRIM28, TRIP13, TRMT112, TRMT1L, TRPS1, TRRAP, TSEN2, TSEN34, TSEN54, TSPYL1, TSPYL2, TSPYL4, TSPYL5, TSPYL6, TSR1, TSSK4,
TSSK6, TTBK1, TTBK2, TTK, TTYH3, TUBA1A, TUBA1B, TUBA1C, TUBA3C, TUBA3D, TUBA3E, TUBA4A, TUBA8, TUBAL3, TUBB, TUBB1, TUBB2A, TUBB2B, TUBB4A, TUBB4B, TUBB6, TUBB8, TUBB8B, TUBD1, TUBE1,
TUBG1, TUBG2, TUBGCP2, TXNRD2, TYMS, U2SURP, UBA2, UBE2C, UBE2T, UBE2W, UBE3B, UBR1, UBR2, UBR7, UBXN4, UBXN7, UCHL5, UHRF1, UNC119, USO1, USP1, USP10, USP47, VAMP7, VANGL1,
VANGL2, VAPA, VBP1, VPS11, VPS16, VPS18, VPS39, VPS41, VPS52, VRK3, WBP11, WDHD1, WDR12, WDR64, WDR81, WEE1, WFDC3, WHAMM, WRN, XPNPEP3, XRCC5, YEATS4, YJEFN3, YME1L1, YWHAH,
YY1, YY2, ZBTB42, ZCCHC8, ZFC3H1, ZFP91, ZFPM1, ZFR, ZIC4, ZMYM6, ZNF106, ZNF512B, ZNF668, ZWILCH, ZWINT
